# negative regulation of centriole-centriole cohesion

Organism: Mus musculus
Source: Gene Ontology annotations
Aspect: biological process
Evidence codes: IEA electronic annotation; ISO sequence orthology

Any process that stops, prevents or reduces the frequency, rate or extent of centriole-centriole cohesion.

Genes annotated directly (1):
- Nek2 (NIMA (never in mitosis gene a)-related expressed kinase 2): involved in, IEA; ISO

Identifier: GO:1903126
Synonyms: down regulation of centriole-centriole cohesion; down-regulation of centriole-centriole cohesion; downregulation of centriole-centriole cohesion
Parent terms: is a negative regulation of cell cycle process; is a regulation of centriole-centriole cohesion
Regulates: negatively regulates centriole-centriole cohesion
